Organism: Homo sapiens
Source: Harmonizome dataset GO Biological Process Annotations 2025
Set type: biological process
Association: gene-biological process associations from curated gene annotations
Measurement: association by literature curation

Genes (32):
DCTN1, CCDC66, FBXW11, NDC80, MAD2L1, MISP, HDAC3, NUMA1, ZW10, INPPL1, GPSM1, SAPCD2, GJA1, CDK5RAP2, PLK1, GPSM2, NSFL1C, ENKD1, CENPA, SLC6A4, MAPRE1, PKHD1, ANKFN1, PAFAH1B1, NDEL1,
UBXN2B, DYNLT1, ITGB1, BCCIP, NDE1, KAT5, SPDL1

Gene list: establishment of mitotic spindle orientation
A cell cycle process that sets the alignment of mitotic spindle relative to other cellular structures. (Gene Ontology, GO_0000132)
Link: http://amigo.geneontology.org/amigo/term/GO:0000132
